Pathway: PID_RB_1PATHWAY
Species: Rattus norvegicus
Database: MSigDB C2, Enrichment Map gene sets
Note: members projected from human orthologs

Genes (58):
Hdac1, Bglap, Atf7, Rbp2, Mapk11, Crebbp, Spi1, E2f1, Suv39h1, Pax3, Abl1, Taf1, Ctbp1, Sirt1, Myod1, Mef2c, Ccnd2, Cebpa, Jun, Pparg, Tbp, Cdk6, Ckm, Aatf, Cdkn1a,
Elf1, Met, Dnmt1, Rb1, E2f3, Cdk4, Ppp2ca, Raf1, Cdk2, Sftpd, Csf2, Atf2, Mapk14, Ccnd1, Ccne1, Mitf, Smarca4, Gsc, Mdm2, Hdac3, Ccnd3, Ccna2, Ubtf, Tgfb2, Smarcb1,
Runx2, Cbx4, Cebpb, Cdkn1b, Skp2, Mapk9, Brd2, Cdkn2a
